Organism: Bos taurus
Source: Gene Ontology annotations
Aspect: molecular function
Evidence codes: IEA electronic annotation

Genes annotated directly (2):
- SIRT6 (sirtuin 6): enables, IEA
- SIRT2 (sirtuin 2): enables, IEA

GO term: NAD-dependent protein demyristoylase activity
Catalysis of the reaction: N6-tetradecanoyl-L-lysyl-[protein] + NAD+ + H2O = tetradecanoyl-ADP-D-ribose + L-lysyl-[protein] + nicotinamide.
Identifier: GO:0140773
Parent terms: is a acyltransferase activity, transferring groups other than amino-acyl groups
